Organism: Mus musculus
Source: miEAA, GO Annotations indirect mature

microRNAs (39):
mmu-let-7b-5p, mmu-miR-101a-3p, mmu-miR-1251-5p, mmu-miR-126a-3p, mmu-miR-136-5p, mmu-miR-144-3p, mmu-miR-149-5p, mmu-miR-150-5p, mmu-miR-155-5p, mmu-miR-15a-5p, mmu-miR-17-5p, mmu-miR-182-5p, mmu-miR-199a-3p, mmu-miR-19b-3p, mmu-miR-214-3p, mmu-miR-26a-5p, mmu-miR-297a-5p, mmu-miR-29b-1-5p, mmu-miR-301b-3p, mmu-miR-324-3p, mmu-miR-329-3p, mmu-miR-342-5p, mmu-miR-34b-5p, mmu-miR-362-3p, mmu-miR-362-5p,
mmu-miR-377-3p, mmu-miR-3967, mmu-miR-466f-3p, mmu-miR-466i-3p, mmu-miR-466q, mmu-miR-467f, mmu-miR-5121, mmu-miR-541-5p, mmu-miR-669c-3p, mmu-miR-709, mmu-miR-7663-5p, mmu-miR-7680-3p, mmu-miR-875-3p, mmu-miR-9-5p

microRNA set: protein serine/threonine kinase inhibitor activity (GO:0030291)
